# abnormal t cell subpopulation ratio

Organism: Mus musculus (genes given as human orthologs)
Source: Harmonizome dataset MPO Gene-Phenotype Associations
Set type: phenotype
Association: gene-phenotype associations from phenotyping studies of knockout mice
Measurement: association by various assays depending on phenotype

deviation from the standard ratios of T cell subpopulations (e.g. double positive to single positive ratio) compared to control samples (Mammalian Phenotype Ontology, MP_0003944)

Genes (30):
BMAL1, CCL25, CCR9, CD4, CD8A, CD8B, CIITA, E2F2, FOXP3, IL7, IL7R, ITGAD, ITGAM, JAK3, LAT, LCP2, NFKB2, PATZ1, PTPN2, PTPN22, PTPRC, RUNX1, SIGLEC1, SPI1, TCF3,
TNF, TNFSF14, TSC22D3, ZAP70, ZEB1

Link: http://www.informatics.jax.org/searches/Phat.cgi?id=MP:0003944
